# NONHSAG030377

Organism: Homo sapiens
Source: miEAA, NPInter mature

microRNAs (7):
hsa-miR-485-3p, hsa-miR-6884-5p, hsa-miR-320b, hsa-miR-216a-3p, hsa-miR-3064-3p, hsa-miR-665, hsa-miR-370-3p
